# Nasal polyposis familial

Organism: Homo sapiens
Source: Enrichr library Rare Diseases GeneRIF Gene Lists
Set type: genes associated with a disease
Resource: https://www.ncbi.nlm.nih.gov/gene/about-generif

Genes (52):
ADAM10 ADAM17 BCL2 BIRC5 BPIFA1 CCL24 CCL26 CCL5 CFTR CYP24A1 CYP27B1 DHX58 DUOX1 DUOX2 FLT1 GATA3 HMGB1 HRAS HSD11B1 HSD11B2 IFIH1 IFNG IL18 IL22 IL22RA1
IL33 IL33R KLRB1 LGALS3 LGALS4 LGALS7 LGALS9 MMP1 MUC1 NLRP3 NOD1 NOD2 PDE4D PTGDR2 RORA SCGB3A1 SCGB3A2 SIRT6 SOD1 SOD2 SOD3 TBX21 TFF1 TFF3 TNFSF13B
VEGFA VEGFB
